Organism: Canis lupus familiaris
Source: Gene Ontology annotations
Aspect: biological process
Evidence codes: IBA biological aspect of ancestor; IEA electronic annotation; ISS sequence or structural similarity

Genes annotated directly (3):
- IL18R1 (interleukin 18 receptor 1): involved in, IBA; IEA
- IL18 (interleukin 18): involved in, ISS
- IL18RAP (interleukin 18 receptor accessory protein): involved in, IBA; IEA

GO term: interleukin-18-mediated signaling pathway
The series of molecular signals initiated by interleukin-18 binding to its receptor on the surface of a target cell, and ending with the regulation of a downstream cellular process, e.g. transcription.
Identifier: GO:0035655
Synonyms: interleukin-18-mediated signalling pathway
Parent terms: is a cytokine-mediated signaling pathway; part of cellular response to interleukin-18
